Organism: Caenorhabditis briggsae
Source: WormBase development annotations

Genes expressed at this stage (4):
- CBG05942 (Protein CBG05942): WBPaper00042060
- Cbr-hda-1 (Protein CBR-HDA-1): WBPaper00043890
- Cbr-csr-1 (Protein CBR-CSR-1): WBPaper00046163
- CBG11663: WBPaper00035320

Life stage: adult Ce
The stage that begins when a C.elegans individual is fully-developed and has reached maturity.
Identifier: WBls:0000041
Parent terms: is a nematode adult; part of postembryonic Ce
